glycine C-acetyltransferase activity
Gallus gallus, Gene Ontology annotations

Catalysis of the reaction: acetyl-CoA + glycine = L-2-amino-3-oxobutanoate + CoA.

Identifier: GO:0008890
Parent terms: is a C-acetyltransferase activity; is a amino acid acyltransferase activity
Aspect: molecular function
Evidence codes: IEA electronic annotation

Genes annotated directly (1):
- GCAT (glycine C-acetyltransferase): enables, IEA
